Organism: Homo sapiens
Source: Enrichr library Human Gene Atlas
Set type: genes expressed above or below average in a tissue or tissue sample
Resource: http://biogps.org/downloads/

Genes (415):
AAMDC ABO ACO2 ACOT11 ACSM1 ACTC1 ACTN2 ADAM11 ADSS1 AK1 ALDOA AMHR2 ANP32CP AP3S2 ASB2 ATP5F1B ATP5F1C ATP5F1D ATP5MC1 ATP5MC3 ATPAF2 AURKAIP1 BAD BAG3 BCKDHA
BNIP1 BTBD7 C19orf53 C1QA C1QB CACNA1A CAMTA1 CAND2 CASP10 CASQ2 CBLIF CC2D1A CCAR2 CCM2L CCNT2 CD151 CD320 CD68 CDH15 CDK16 CDSN CEP250 CEP68 CFD CHMP6
CHRNA2 CHRNB1 CIAO2B CKM CKMT2 CLDN11 CLDN9 CLEC3B COQ10A COQ8A COQ8B COQ9 COX14 COX4I1 COX5A COX5B COX6A2 COX6B1 COX7A1 COX8A CPLANE2 CPTP CRAT CREB3L1 CRIP2
CRYAB CSDC2 CSRP3 CTTN CUEDC2 CYC1 CYP2A7P1 DAGLA DAPK3 DCHS1 DCUN1D2 DELE1 DES DMAC2 DMPK DOC2B DOK1 DRD3 DRD5 DSPP DUSP3 ECI1 ECSIT EDN3 ERCC1
ESRRA ETV2 EXOC7 EXOSC4 FABP3 FAHD2A FAM182A FARS2 FASTK FBXO40 FDPS FGF18 FHL2 FHOD1 FIS1 FKBP15 FLNC FMC1 FOLR2 FOXN3 FOXP4 FRMD4B G6PC3 GADD45GIP1 GATA4
GATB GATD3 GDF3 GET3 GFM1 GFOD3P GJA4 GLP1R GNG5 GNL3L GNRH2 GOT1 GPC1 GPR135 GRM2 GSTK1 GTF3C5 GYS1 H2BC15 HACL2 HAP1 HCFC1R1 HDAC5 HEMK1 HFE
HHATL HIC2 HIGD2A HIGD2B HNF4A HOMER3 HRC HRH2 HSF1 HSPB1 HSPB2 HSPB3 HSPB6 HSPB7 HTR1B HTR4 ICA1 ICAM2 IDH2 IDH3G IDS IFI27 IFRD2 IFT27 IHH
IL17RC IL2 IL23A IL33R ITGA7 ITGB1BP2 IVD JRK KCNE1 KCNJ3 KIF1C KLHL21 KLHL22 KRT3 LAMA4 LDAF1 LDB3 LDLRAD4 LGALS3BP LILRB5 LIN37 LOC100288178 LOC51145 MACROD1 MAPKAPK3
MASP1 MB MCRS1 MDH2 MECR MED16 METTL22 MFN2 MICOS13 MIER2 MLYCD MPC1 MPV17 MR1 MRAS MRPL12 MRPL24 MRPL34 MRPL41 MRPS11 MRPS12 MRPS18A MSRB2 MTMR3 MUL1
MYBPC3 MYH4 MYH6 MYH7 MYH8 MYL10 MYL2 MYL3 MYL4 MYL7 MYL9 MYOM1 MYOZ2 MZT2A MZT2B NALF2 NDUFA11 NDUFA2 NDUFA3 NDUFA6 NDUFA7 NDUFA8 NDUFAB1 NDUFB1 NDUFB10
NDUFB11 NDUFB2 NDUFB4 NDUFB7 NDUFB9 NDUFC1 NDUFS3 NDUFS7 NDUFS8 NECAB3 NEU3 NKX2-5 NLRX1 NMRK2 NOAZFP NOL3 NPPA NPPB NR2F2 NRAP NTN3 NUDT16L1 OGDH OPLAH PACSIN3
PAM16 PAPOLB PDE4DIP PDK2 PDX1 PEX19 PEX6 PGAM2 PGPEP1 PHPT1 PKIG PKN3 PLA2G15 PLA2G5 PLCH1 PLD1 PLEKHF1 PLEKHG3 PLN PLPP7 POLDIP2 POLR2I POLR2L POMGNT1 POPDC2
PPP1R13L PPP1R16A PPP2R1A PPP2R3B PPP2R5D PRADC1 PRDM5 PRDX2 PRKACA PRO2964 PRUNE1 PSMD4 PTCH1 PTP4A3 RAB40A RARA RASGRF1 RASIP1 RBPMS RGS3 RILP RILPL1 RITA1 RNF5 RNPEPL1
RPL15 RRAS RTL8C RYR2 S100A1 SCAND2P SCN5A SCRIB SDHAF1 SDHAP1 SELENOW SEPTIN4 SETD2 SF3B5 SGCA SGCG SH3RF2 SHE SIRT5 SLC12A4 SLC25A11 SLC25A3 SLC25A4 SLC25A53 SLC34A1
SLC36A1 SLC4A3 SLC9A2 SLCO3A1 SMPX SMTN SNTA1 SORBS1 SPAG8 SPTBN1 SRL SRPK3 SRSF7 ST8SIA3 SUPT7L SYNPO2L TAPT1 TBXA2R TCAP TCEANC2 TEDAR THAP3 THAP4 THAP7 TIMM17B
TIMM22 TIMM8B TLL2 TMEM115 TMEM144 TNNC1 TNNI3 TNNT2 TOM1L2 TPM1 TRAPPC2L TRIM54 TRPT1 TSPAN4 TSPAN9 TSR3 TSSC4 TUBB7P TUBGCP2 TUSC2 UBE2D4 UQCR10 UQCR11 UQCRC1 UQCRFS1
UQCRQ URM1 USE1 VAMP5 VEGFB VMO1 WDR13 WDR45 XIRP1 YLPM1 ZAN ZMYND8 ZNF142 ZNF44 ZSCAN9

Gene set: Heart
